Organism: Mus musculus (genes given as human orthologs)
Source: Harmonizome dataset MPO Gene-Phenotype Associations
Set type: phenotype
Association: gene-phenotype associations from phenotyping studies of knockout mice
Measurement: association by various assays depending on phenotype

Genes (59):
- ADGRL3 (adhesion G protein-coupled receptor L3)
- AP3B1 (adaptor related protein complex 3 subunit beta 1)
- AP3D1 (adaptor related protein complex 3 subunit delta 1)
- APBA2 (amyloid beta precursor protein binding family A member 2)
- BDNF (brain derived neurotrophic factor)
- BLOC1S4 (biogenesis of lysosomal organelles complex 1 subunit 4)
- BLOC1S5 (biogenesis of lysosomal organelles complex 1 subunit 5)
- BLOC1S6 (biogenesis of lysosomal organelles complex 1 subunit 6)
- CELF6 (CUGBP Elav-like family member 6)
- DDC (dopa decarboxylase)
- DISC1 (DISC1 scaffold protein)
- DTNBP1 (dystrobrevin binding protein 1)
- EN1 (engrailed homeobox 1)
- EN2 (engrailed homeobox 2)
- ESR2 (estrogen receptor 2)
- FOXP2 (forkhead box P2)
- FYN (FYN proto-oncogene, Src family tyrosine kinase)
- GRIA1 (glutamate ionotropic receptor AMPA type subunit 1)
- GSTM5 (glutathione S-transferase mu 5)
- GTF2IRD1 (GTF2I repeat domain containing 1)
- HPS1 (HPS1 biogenesis of lysosomal organelles complex 3 subunit 1)
- HPS3 (HPS3 biogenesis of lysosomal organelles complex 2 subunit 1)
- HPS4 (HPS4 biogenesis of lysosomal organelles complex 3 subunit 2)
- HPS5 (HPS5 biogenesis of lysosomal organelles complex 2 subunit 2)
- HTR1A (5-hydroxytryptamine receptor 1A)
- LPAR1 (lysophosphatidic acid receptor 1)
- LRP5 (LDL receptor related protein 5)
- LYST (lysosomal trafficking regulator)
- MAGED1 (MAGE family member D1)
- MAOA (monoamine oxidase A)
- MCHR1 (melanin concentrating hormone receptor 1)
- MECP2 (methyl-CpG binding protein 2)
- MITF (melanocyte inducing transcription factor)
- MPST (mercaptopyruvate sulfurtransferase)
- NENF (neudesin neurotrophic factor)
- NOS1 (nitric oxide synthase 1)
- NOS3 (nitric oxide synthase 3)
- NR4A2 (nuclear receptor subfamily 4 group A member 2)
- PAH (phenylalanine hydroxylase)
- PTS (6-pyruvoyltetrahydropterin synthase)
- RAB27A (RAB27A, member RAS oncogene family)
- RAB27B (RAB27B, member RAS oncogene family)
- S100A10 (S100 calcium binding protein A10)
- SLC18A2 (solute carrier family 18 member A2)
- SLC35D3 (solute carrier family 35 member D3)
- SLC6A4 (solute carrier family 6 member 4)
- SLC6A8 (solute carrier family 6 member 8)
- SLC7A11 (solute carrier family 7 member 11)
- SNAP25 (synaptosome associated protein 25)
- SPR (sepiapterin reductase)
- STX1A (syntaxin 1A)
- TAAR1 (trace amine associated receptor 1)
- TDO2 (tryptophan 2,3-dioxygenase)
- TH (tyrosine hydroxylase)
- TNC (tenascin C)
- TNF (tumor necrosis factor)
- TPH1 (tryptophan hydroxylase 1)
- TPH2 (tryptophan hydroxylase 2)
- UBE3A (ubiquitin protein ligase E3A)

Set: abnormal serotonin level
anomaly in the amount of biochemical messenger and regulator, found in the CNS, gastrointestinal tract, and produced by platelets that mediates neurotransmission, gastrointestinal motility, hemostasis, and cardiovascular integrity (Mammalian Phenotype Ontology, MP_0005322)
Link: http://www.informatics.jax.org/searches/Phat.cgi?id=MP:0005322
